# Cinalukast

Organism: Homo sapiens
Source: Harmonizome dataset DrugBank Drug Targets
Set type: drug
Association: protein-drug associations by manual literature curation
Measurement: association by literature curation

2,2-Diethylsuccinanilic acid substituted at a meta- position by an (E)-2-(4-cyclobutyl-1,3-thiazol-2-yl)ethenyl group. It selectively antagonizes leukotriene D4 at the cysteinyl leukotriene receptor, in the human airway, preventing airway edema, smooth muscle contraction, and enhanced secretion of thick, viscous mucus. It is used in the treatment of asthma. (Chemical Entities of Biological Interest Ontology, CHEBI_126598)

Genes (1):
CYSLTR1

Link: http://www.drugbank.ca/drugs/DB00587
